ascr#2 binding
Caenorhabditis elegans, Gene Ontology annotations

Binding to ascr#2.

Identifier: GO:1904067
Parent terms: is a carbohydrate derivative binding
Aspect: molecular function
Evidence codes: IDA direct assay

Genes annotated directly (1):
- daf-37 (G-protein coupled receptor daf-37): enables, IDA PMID:22665789
